Organism: Homo sapiens
Source: Enrichr library Rare Diseases AutoRIF Gene Lists
Set type: genes associated with a disease
Resource: https://amp.pharm.mssm.edu/geneshot/

Genes (122):
AGA ALK ANG APC ATF1 ATM ATRX AURKA AXL BAD BAX BCL2 BCR BRAF C9orf72 CASP3 CCND1 CD34 CD36 CD4 CD68 CD99 CDK2 CDK4 CDK6
CDKN1A CDKN2A CEBPA COIL CPM CSK CTAG1B CTNNB1 DDIT3 E2F1 EBP EGFR ERG EWSR1 FABP4 FAS FGF2 FGFR1 FLI1 FRS2 FUS GAL GAN GFAP GPI
HMGA1 HMGA2 IGF1R INS JAK2 KDR KIT KY LARS1 LPL MAL MAP3K5 MARCO MDM2 MDM4 MIB1 MICA MKI67 MLH1 MMP2 MSC MSH2 MTOR MYC NAB2
NF1 NODAL NR4A3 OSCAR PALM PCNA PDGFRA PDGFRB PIK3CA PLAG1 PML POLE POR PRAME PRMT1 PTEN PTER PTS RAN RB1 REN RET RHO SMARCB1 SOD1
SOX10 SOX2 SRC SREBF1 SRI SS18 STAT6 STS TAF15 TARDBP TERT TG TIMP2 TNF TOP2A TP53 TSPAN31 TYR UCP1 VEGFA WT1 YEATS4

Gene set: Liposarcoma
